Rare Diseases GeneRIF Gene Lists
Organism: Homo sapiens
Source: Enrichr
Each entry lists genes associated with a disease.

Ectrodactyly and ectodermal dysplasia without cleft lip/palate: JAG2, DLX5, SATB2, DLX6, IRF6, MID1, DHRS3, TP63
Enolase deficiency type 1: GABBR2, GABBR1, CACNA1C, SNCA, PTK2, C3
Erdheim-Chester disease: IL1B, NRAS, CD274, PIK3CA, MAP2K1, BRAF, KRAS
Erythroplakia: TGFB1, IL10, IL6, ALDH1A1, IFNG, TNF, BMI1, ABCG2
Evans syndrome: TGFB1, MYB, LRBA, TPP2, MIR150, CD3G, ADAMTS13
FG syndrome: IGBP1, MED12, FLNA, CASK, MED13L, MID1, MID2
Factor X deficiency: F7, MSR1, GGCX, F10, NPTX2
Familial band heterotopia: EMX2, TUBB1, PAFAH1B1, DCX, MTOR, DEPDC5
Familial erythrocytosis 1: EGLN1, EPO, EPAS1, VHL, HIF1A
Familial hypocalciuric hypercalcemia: CASR, GNA11, AP2S1, SPINK1, CDC73
Familial idiopathic basal ganglia calcification: NT5E, PDGFRB, SLC20A2, ABCC6, ENPP1, MIA2, EIF4G1, GATA3
Familial porencephaly: ASPM, CALB1, COL4A1, COL4A2, MTHFR, F2, F5
Farber's disease: KLF6, NAAA, SMPD2, SMPD1, CCL5, ASAH1
Fatal infantile encephalomyopathy: ACAD9, TSFM, SCO2, OPA1, SUCLG1, MT-ND5
Felty's syndrome: IL10, HLA-DQB1, IL12B, FGF2, HLA-DRB1
Follicle-stimulating hormone deficiency isolated: FGF8, LHB, MIR155, FSHB, FSHR, GNRH1, MIR146A
Fraser like syndrome: GRIP1, CXCL8, MKKS, ARL6, PRNP, PAPPA2, EGFR
Frasier syndrome: WT1, NPHS2, WT1-AS, SRY, SOX9, CMIP
Freeman Sheldon syndrome: MYH3, TNNT3, TPM2, TNNI2, NALCN, MAGEL2
Frontonasal dysplasia: TGIF1, EFNB1, ALX4, SIX2, ALX3, ALX1, ZSWIM6
Fuchs heterochromic iridocyclitis: TNFAIP3, HLA-DQB1, CTLA4, TNF, HLA-DRB1
Galactosialidosis: NEU4, CTSA, GLB1, NEU1, NEU2, SNCA, SNCB
Gangliosidosis GM1 type 3: CHIT1, CTSA, GALC, GLB1, ABCA1, NEU1
Geleophysic dwarfism: TGFB1, ADAMTSL2, SDC2, LTBP3, GDF6, FBN1, FBN2
Generalized torsion dystonia: TOR1A, TOR1B, THAP1, EIF2S1, TUBB4A
Geroderma osteodysplasticum: ARF5, GORAB, PYCR1, ALDH18A1, ECHS1, RAB6A
Gerstmann syndrome: APP, YWHAE, MAPT, PRNP, BAX, MIR146A
Gianotti Crosti syndrome: SLC30A4, SLC30A5, VIM, IL36RN, CARD14, SLC39A4
Gingival fibromatosis 2: TGFB1, FAM20A, TGFBR1, ANTXR2, KCNH1, TGFBR2, ATP6V1B2, SOS1
Gingival fibromatosis 4: TGFB1, SMAD7, CCN2, TGFBR1, ANTXR2, KCNH1, SOS1
Glomus vagale tumors: FBXW7, GLMN, SMTN, CUL1, RBX1
Glucosephosphate isomerase deficiency: FCGRT, G6PD, SOST, TNF, GPI, ERN1
Glycine N-methyltransferase deficiency: AHCY, NPC2, MAT1A, MAT2A, GNMT
Glycogen storage disease type 1B: TGFB1, G6PC1, C5, MFRP, G6PC3, SLC37A4, HSD11B1
Glycogen storage disease type 3: BTD, CRP, G6PD, AGL, GAA, PYGM, SLC37A4
Glycosylphosphatidylinositol deficiency: PIGT, PIGV, PIGO, ALPL, PIGN, PIGM
Goldenhar disease: GHS, SALL1, EYA1, SIX6, TCOF1, SIX1, OTX2, MYT1
Griscelli syndrome type 2: UNC13D, MLPH, STXBP2, RAB27A, PRF1, STX11
Grosse syndrome: POLR3A, FGF8, WRN, DHX9, ARG1, ARG2, AGMAT, CLDN1
Group B strep disease in newborns: TGFB1, PLA2G2A, IFNG, CAMP, DEFB4A
